Organism: Danio rerio
Source: ZFIN single-gene phenotypes, by affected structure or process
Aspect: zebrafish anatomy

Genes whose perturbation gives this phenotype (3):
- fgf16 (fibroblast growth factor 16): (cell population proliferation decreased occurrence) WT + MO1-fgf16 ZDB-PUB-060710-6
- prdm1a (PR domain containing 1a, with ZNF domain): (decreased amount) prdm1a<m805/m805> ZDB-PUB-230422-50
- tbx5a (T-box transcription factor 5a): (flattened) tbx5a<m21/m21> ZDB-PUB-020913-3; (cell population proliferation absent) tbx5a<m21/m21> ZDB-PUB-020913-3

Phenotype: mesenchyme pectoral fin
Mesenchyme that is part of the pectoral fin.
Identifier: ZFA:0001000
Synonyms: mesenchyme pectoral fins
Parent terms: is a anatomical entity; is a mesenchyme; part of pectoral fin
